Organism: Xenopus laevis
Source: Gene Ontology annotations
Aspect: biological process
Evidence codes: IEA electronic annotation; ISS sequence or structural similarity

Genes annotated directly (2):
- hmces.L (5-hydroxymethylcytosine binding, ES cell specific L homeolog): acts upstream of or within, IEA
- samhd1.L (SAM domain and HD domain 1 L homeolog): acts upstream of or within, ISS

GO term: somatic hypermutation of immunoglobulin genes
Mutations occurring somatically that result in amino acid changes in the rearranged V regions of immunoglobulins.
Identifier: GO:0016446
Synonyms: somatic hypermutation of antibody genes
Parent terms: is a somatic diversification of immune receptors via somatic mutation; is a somatic diversification of immunoglobulins
